Organism: Homo sapiens
Source: DisGeNET, all sources
Class: Anatomical Abnormality

Score 0.1 to 0.3 (7):
GLI3, MT-ATP6, MICU1, TUBB4A, ETHE1, SLC30A10, NADK2

Disease: Abnormal basal ganglia MRI signal intensity
UMLS: C4022745
